Organism: Mus musculus
Source: miEAA, miRBase Cluster precursor

microRNAs (3):
mmu-mir-129-2, mmu-mir-129b, mmu-mir-670

microRNA set: chr2 94241364 94261399
